Organism: Homo sapiens
Source: Harmonizome dataset InterPro Predicted Protein Domain Annotations
Set type: protein domain
Association: protein-protein domain associations by sequence similarity to domain signatures
Measurement: association by computational motif search

Genes (18):
- AHSG (alpha 2-HS glycoprotein)
- CST1 (cystatin SN)
- CST11 (cystatin 11)
- CST2 (cystatin SA)
- CST3 (cystatin C)
- CST4 (cystatin S)
- CST5 (cystatin D)
- CST6 (cystatin E/M)
- CST7 (cystatin F)
- CST8 (cystatin 8)
- CST9 (cystatin 9)
- CST9L (cystatin 9 like)
- CSTA (cystatin A)
- CSTB (cystatin B)
- CSTL1 (cystatin like 1)
- FETUB (fetuin B)
- HRG (histidine rich glycoprotein)
- KNG1 (kininogen 1)

Gene list: Proteinase inhibitor I25, cystatin
Link: https://www.ebi.ac.uk/interpro/entry/IPR000010
